# adenyl ribonucleotide binding

Organism: Homo sapiens
Source: Harmonizome dataset GO Molecular Function Annotations 2025
Set type: molecular function
Association: gene-molecular function associations from curated gene annotations
Measurement: association by literature curation

Interacting selectively and non-covalently with an adenyl ribonucleotide, any compound consisting of adenosine esterified with (ortho)phosphate or an oligophosphate at any hydroxyl group on the ribose moiety. (Gene Ontology, GO_0032559)

Genes (319):
ABCA1, ABCA12, ABCA2, ABCB1, ABCB6, ABCB8, ABCB9, ABCC6, ABCD1, ABCD2, ABCD3, ABCD4, ABCE1, ABCF1, ABCF2, ABCF3, ABCG1, ABCG5, ABCG8, ABL1, ACLY, ACOD1, ACSS2, ACTA1, ACTC1,
ACVR1, ACVR1B, ACVRL1, AGAP2, AK6, AK8, AKT1, AKT2, AKT3, APRT, ATAD3A, ATP10D, ATP1A2, ATP1A3, ATP1A4, ATP2A1, ATP2B4, ATP2C1, ATP5F1A, ATP5F1D, ATP7A, ATP7B, BCKDK, BLM, BMPR1A,
BMPR1B, BRSK1, BRSK2, BTK, CAPRIN1, CARS1, CARS2, CDC123, CDC42BPA, CDC42BPB, CDC42BPG, CDK11A, CDK11B, CDK6, CDKL5, CFAP45, CHD8, CILK1, CLASP1, CLPX, CNBD2, CNGA1, CNGB1, COLEC12, COQ8A,
DAPK1, DAPK2, DAPK3, DARS2, DDX25, DHX36, DHX9, DMPK, DTYMK, DYRK2, DYRK3, EIF2B2, EIF4A3, EIF4G1, ENPP1, EPB42, ERCC6, ERN1, ERN2, FBP1, FICD, GALK1, GCLC, GRID1, GRID2,
GUK1, HARS1, HASPIN, HCN1, HNRNPU, HSP90AA1, HSP90AB1, HSP90B1, HSPA1A, HSPA1B, HSPA4, HSPA4L, HSPA5, HSPA8, IDE, IGHMBP2, ILK, INSR, IRAK3, ITPR3, KCNJ1, KCNJ11, KCNJ8, KHK, KIF14,
KIFC1, KRTAP11-1, KSR1, LANCL2, LATS1, LATS2, LIG4, LMTK2, LOC102724428, LONP1, MAP3K20, MAP3K5, MAP3K6, MAP4K1, MAP4K2, MAP4K3, MAP4K4, MAP4K5, MARK1, MARK2, MARK4, MAST2, MCM6, MINK1, MIURF,
MKNK1, MKNK2, MLKL, MORC2, MOV10L1, MPPED2, MSH2, MSH6, MTHFD1L, MTPAP, MTREX, MVK, MYH10, MYH8, MYH9, MYO18A, MYO1B, MYO1F, MYO3A, MYO6, MYO9B, N4BP2, NAIP, NDUFA13, NEK11,
NEK6, NIM1K, NLK, NLRC4, NLRP1, NLRP3, NME1, NOD2, NOL9, NT5C2, NUAK2, NVL, OAS1, OAS2, OAS3, OLA1, OXSR1, P2RX2, P2RX3, P2RX4, P2RX5, P2RX6, P2RX7, P2RY1, PANK3,
PAPOLA, PCDHB16, PDE10A, PDE2A, PDE4A, PDE4B, PDE4D, PDK2, PDK3, PDK4, PDXK, PEAK1, PEX6, PFKL, PFKM, PGK1, PGK2, PI4K2A, PIF1, PINK1, PIP4K2B, PLK1, PMVK, PNKP, PNPLA8,
POPDC1, POPDC2, POPDC3, PPIP5K1, PPIP5K2, PPP5C, PRAG1, PRKACB, PRKAG1, PRKAG2, PRKAG3, PRKAR1A, PRKAR1B, PRKAR2A, PRKAR2B, PRKCI, PRNP, PRPS1L1, PRPS2, PTPRA, PXK, PYGL, RAD51, RAPGEF2, RAPGEF3,
RAPGEF4, RHOBTB3, RICTOR, RPS6KA4, RPS6KA5, RRM1, RTEL1, RUNX3, RYR1, SARS2, SEC14L2, SEC14L3, SIK2, SIK3, SLC12A4, SLC19A1, SMARCA5, SMC4, SNRK, SPHK1, SRPK1, SRPK2, SRR, ST20-MTHFS, STING1,
STK11, STK17A, STK17B, STK24, STK26, STK36, STK38, STK38L, STK4, SYN1, SYN2, SYN3, TAOK1, TARS1, TBCK, TDG, TGFBR1, THG1L, TLK1, TLK2, TNK1, TOP1, TRAP1, TRIB1, TRIP13,
TRNT1, TRPV1, TSSK1B, TSSK2, TSSK3, TSSK4, TSSK6, TWF1, TWF2, UBA2, UHMK1, VPS4A, WNK1, WNK2, WNK3, WNK4, YARS2, ZAP70, ZNF260

Link: http://amigo.geneontology.org/amigo/term/GO:0032559
